HIST1H4E
Homo sapiens, miEAA, miRTarBase mature

microRNAs (15):
hsa-miR-7160-5p hsa-miR-4728-3p hsa-miR-5196-5p hsa-miR-6513-5p hsa-miR-598-3p hsa-miR-4747-5p hsa-miR-26a-5p hsa-miR-3122 hsa-miR-4708-5p hsa-miR-887-5p hsa-miR-450a-1-3p hsa-miR-4663 hsa-miR-3913-5p hsa-miR-8077 hsa-miR-34a-5p
